Organism: Mus musculus
Source: miEAA, KEGG mature

microRNAs (234):
mmu-let-7a-5p, mmu-let-7b-5p, mmu-let-7c-5p, mmu-let-7d-5p, mmu-let-7e-5p, mmu-let-7f-5p, mmu-let-7g-5p, mmu-let-7i-5p, mmu-miR-101a-3p, mmu-miR-103-3p, mmu-miR-106b-5p, mmu-miR-10a-5p, mmu-miR-10b-5p, mmu-miR-1187, mmu-miR-1188-5p, mmu-miR-1192, mmu-miR-1195, mmu-miR-1198-5p, mmu-miR-1199-5p, mmu-miR-122-5p, mmu-miR-124-3p, mmu-miR-125b-5p, mmu-miR-126a-3p, mmu-miR-126a-5p, mmu-miR-128-3p,
mmu-miR-129-5p, mmu-miR-130b-3p, mmu-miR-133a-3p, mmu-miR-136-5p, mmu-miR-138-5p, mmu-miR-139-5p, mmu-miR-140-3p, mmu-miR-140-5p, mmu-miR-141-3p, mmu-miR-143-3p, mmu-miR-143-5p, mmu-miR-145a-5p, mmu-miR-146b-5p, mmu-miR-149-5p, mmu-miR-150-5p, mmu-miR-151-5p, mmu-miR-155-5p, mmu-miR-15a-5p, mmu-miR-16-5p, mmu-miR-17-5p, mmu-miR-181a-5p, mmu-miR-181b-5p, mmu-miR-182-5p, mmu-miR-185-5p, mmu-miR-188-5p,
mmu-miR-1896, mmu-miR-1897-5p, mmu-miR-1898, mmu-miR-18a-5p, mmu-miR-18b-5p, mmu-miR-1903, mmu-miR-1904, mmu-miR-1927, mmu-miR-1941-5p, mmu-miR-1955-3p, mmu-miR-1958, mmu-miR-195a-5p, mmu-miR-1961, mmu-miR-196a-5p, mmu-miR-196b-5p, mmu-miR-1983, mmu-miR-199a-3p, mmu-miR-199a-5p, mmu-miR-19b-3p, mmu-miR-1b-5p, mmu-miR-200a-3p, mmu-miR-200b-3p, mmu-miR-200c-3p, mmu-miR-202-3p, mmu-miR-203-3p,
mmu-miR-203-5p, mmu-miR-204-5p, mmu-miR-205-5p, mmu-miR-208a-3p, mmu-miR-208a-5p, mmu-miR-208b-3p, mmu-miR-210-3p, mmu-miR-2136, mmu-miR-214-3p, mmu-miR-2183, mmu-miR-223-3p, mmu-miR-224-5p, mmu-miR-23a-3p, mmu-miR-23b-3p, mmu-miR-23b-5p, mmu-miR-24-3p, mmu-miR-26a-5p, mmu-miR-26b-5p, mmu-miR-27a-3p, mmu-miR-27b-3p, mmu-miR-290a-5p, mmu-miR-291a-3p, mmu-miR-291b-3p, mmu-miR-292a-5p, mmu-miR-294-3p,
mmu-miR-295-3p, mmu-miR-296-3p, mmu-miR-297a-5p, mmu-miR-297b-3p, mmu-miR-298-5p, mmu-miR-29b-1-5p, mmu-miR-29b-2-5p, mmu-miR-29b-3p, mmu-miR-29c-3p, mmu-miR-301b-3p, mmu-miR-302a-3p, mmu-miR-302d-3p, mmu-miR-3064-5p, mmu-miR-3071-5p, mmu-miR-3072-3p, mmu-miR-3078-5p, mmu-miR-3082-5p, mmu-miR-3085-3p, mmu-miR-3088-3p, mmu-miR-3089-5p, mmu-miR-3095-5p, mmu-miR-3098-3p, mmu-miR-30a-5p, mmu-miR-30c-5p, mmu-miR-30e-5p,
mmu-miR-31-5p, mmu-miR-3105-3p, mmu-miR-3106-5p, mmu-miR-3110-5p, mmu-miR-324-3p, mmu-miR-328-3p, mmu-miR-329-3p, mmu-miR-335-3p, mmu-miR-338-5p, mmu-miR-339-5p, mmu-miR-340-5p, mmu-miR-342-3p, mmu-miR-342-5p, mmu-miR-344-3p, mmu-miR-344c-3p, mmu-miR-344d-3p, mmu-miR-344e-3p, mmu-miR-344f-3p, mmu-miR-345-3p, mmu-miR-3473c, mmu-miR-34a-5p, mmu-miR-34b-5p, mmu-miR-3572-3p, mmu-miR-362-3p, mmu-miR-362-5p,
mmu-miR-363-5p, mmu-miR-370-3p, mmu-miR-377-3p, mmu-miR-378a-3p, mmu-miR-381-3p, mmu-miR-3971, mmu-miR-410-3p, mmu-miR-412-3p, mmu-miR-425-5p, mmu-miR-429-3p, mmu-miR-433-3p, mmu-miR-434-3p, mmu-miR-449a-5p, mmu-miR-451a, mmu-miR-463-3p, mmu-miR-466a-3p, mmu-miR-466a-5p, mmu-miR-466b-3p, mmu-miR-466c-3p, mmu-miR-466d-3p, mmu-miR-466d-5p, mmu-miR-466e-3p, mmu-miR-466e-5p, mmu-miR-466f-3p, mmu-miR-466i-3p,
mmu-miR-466i-5p, mmu-miR-466k, mmu-miR-466l-3p, mmu-miR-466l-5p, mmu-miR-466m-3p, mmu-miR-466n-3p, mmu-miR-466o-3p, mmu-miR-466p-3p, mmu-miR-466p-5p, mmu-miR-466q, mmu-miR-467a-5p, mmu-miR-467f, mmu-miR-467g, mmu-miR-491-5p, mmu-miR-495-3p, mmu-miR-497a-5p, mmu-miR-497b, mmu-miR-499-5p, mmu-miR-500-3p, mmu-miR-501-3p, mmu-miR-503-5p, mmu-miR-5101, mmu-miR-511-3p, mmu-miR-5116, mmu-miR-5119,
mmu-miR-5125, mmu-miR-5127, mmu-miR-5135, mmu-miR-539-3p, mmu-miR-541-5p, mmu-miR-546, mmu-miR-654-3p, mmu-miR-665-3p, mmu-miR-666-3p, mmu-miR-669a-3-3p, mmu-miR-669a-3p, mmu-miR-669b-5p, mmu-miR-669c-3p, mmu-miR-669f-3p, mmu-miR-669m-3p, mmu-miR-669o-3p, mmu-miR-680, mmu-miR-690, mmu-miR-692, mmu-miR-703, mmu-miR-706, mmu-miR-709, mmu-miR-758-3p, mmu-miR-7a-5p, mmu-miR-7b-5p,
mmu-miR-804, mmu-miR-873a-5p, mmu-miR-878-5p, mmu-miR-883a-3p, mmu-miR-883a-5p, mmu-miR-883b-3p, mmu-miR-9-5p, mmu-miR-98-5p, mmu-miR-99b-5p

microRNA set: Colorectal cancer
